Organism: Homo sapiens
Source: miEAA, miRWalk GO mature

microRNAs (21):
- hsa-miR-124-3p
- hsa-miR-128-3p
- hsa-miR-148b-3p
- hsa-miR-149-5p
- hsa-miR-155-5p
- hsa-miR-16-5p
- hsa-miR-185-5p
- hsa-miR-1909-5p
- hsa-miR-193b-3p
- hsa-miR-26a-5p
- hsa-miR-26b-5p
- hsa-miR-28-5p
- hsa-miR-320a-3p
- hsa-miR-331-3p
- hsa-miR-365a-3p
- hsa-miR-373-3p
- hsa-miR-378a-3p
- hsa-miR-378c
- hsa-miR-423-3p
- hsa-miR-92a-3p
- hsa-miR-98-5p

microRNA set: GO0030134 er to golgi transport vesicle
